cellular response to estrogen stimulus
Homo sapiens, Harmonizome dataset GO Biological Process Annotations 2015

Any process that results in a change in state or activity of a cell (in terms of movement, secretion, enzyme production, gene expression, etc.) as a result of stimulus by an estrogen, C18 steroid hormones that can stimulate the development of female sexual characteristics. (Gene Ontology, GO_0071391)

Link: http://amigo.geneontology.org/amigo/term/GO:0071391
Set type: biological process

Genes (30):
KAT5 UGT3A2 AQP4 SERPINB9 SSTR1 SSTR2 IL10 PELP1 CRHBP H2AZ1 RARA MDM2 MSX2 SSTR3 ESR1 RAMP3 WBP2 MYOD1 OCSTAMP SSTR5 ZNF703 RUVBL2 TRIM24 CCDC62 MYOG
GPER1 SFRP1 EGFR BCAS3 TNFRSF1A
